MIS12 (Homo sapiens): relations recorded in MSigDB transcription factor motif sets

MIS12 has its expression controlled by FOXO4; PAX4; STAT3; TFAP4.